EBV-induced lymphoproliferative disease due to CD137 deficiency
Homo sapiens, Orphanet rare diseases and associated genes

Identifier: ORPHA:664726
Parent terms: is a Inherited cancer-predisposing lymphoproliferative syndrome; is a Immune dysregulation disease with immunodeficiency associated with EBV susceptibility

Associated genes (1):
- TNFRSF9 (TNF receptor superfamily member 9): disease-causing germline mutation(s), PMID:30872117
